PDZK1 (Homo sapiens): relations recorded in MSigDB transcription factor motif sets

PDZK1 has its expression controlled by AR; CBFA2T2; CBFA2T3; CEBPG; ESRRA; FOXM1; HNF4A; NR2F2; ONECUT1; PITX2; PPARA [PMID 16197558]; RUNX1; SREBF1; TCF12.